Gene list: transcription regulatory region DNA binding (GO:0044212)
Species: Caenorhabditis elegans
Database: WormEnrichr library GO Molecular Function 2018
Set type: genes annotated to a Gene Ontology molecular function

Genes (56):
- ceh-34 (Homeobox protein ceh-34)
- unc-55 (Nuclear hormone receptor unc-55)
- klu-2 (C2H2-type domain-containing protein)
- nhr-8 (Nuclear hormone receptor family member nhr-8)
- Y105C5A.1 (ELM2 domain-containing protein)
- ash-2 (B30.2/SPRY domain-containing protein;Set1/Ash2 histone methyltransferase complex subunit ash-2)
- arid-1 (AT-rich interactive domain-containing protein arid-1)
- dsc-1 (Homeobox protein dsc-1)
- nhr-38 (Nuclear receptor domain-containing protein)
- nhr-3 (Nuclear hormone receptor family member nhr-3)
- mab-3 (Protein male abnormal 3)
- spr-1 (REST corepressor spr-1)
- taf-1 (Bromo domain-containing protein;Transcription initiation factor TFIID subunit 1)
- daf-12 (Nuclear hormone receptor HR3;Nuclear hormone receptor family member daf-12)
- ces-2 (Transcription factor ces-2)
- ceh-88 (Homeobox domain-containing protein)
- taf-9 (Transcription initiation factor TFIID subunit 9)
- nhr-277 (Nuclear receptor)
- elt-3 (Transcription factor elt-3)
- ceh-33 (Homeobox protein ceh-33)
- unc-120 (Serum response factor homolog)
- nhr-48 (Nuclear hormone receptor family member nhr-48;Nuclear receptor domain-containing protein)
- tlf-1 (TATA box-binding protein-like 1)
- tbp-1 (TATA-box-binding protein)
- F26A10.2 (C2H2-type domain-containing protein)
- ceh-32 (Homeobox protein ceh-32)
- pqn-80 (HUN domain-containing protein;Hpc2-related domain-containing protein)
- crh-2 (CREB homolog crh-2)
- nhr-258 (Nuclear Hormone Receptor family)
- pop-1 (Protein pop-1)
- lsy-2 (Zinc finger protein lsy-2)
- sex-1 (Steroid hormone receptor family member cnr14)
- atf-2 (Transcription factor atf-2)
- plp-2 (DUF3467 domain-containing protein)
- mxl-3 (Protein mxl-3)
- plp-1 (Transcriptional activator plp-1)
- drap-1 (Transcription factor CBF/NF-Y/archaeal histone domain-containing protein)
- K04C2.2 (DNA polymerase V)
- nono-1 (NOPS domain-containing protein;RRM domain-containing protein)
- zfh-2 (Zinc Finger and Homeobox;Zinc finger homeobox protein 4;Zinc finger protein)
- taf-7.2 (TAFII55 protein conserved region domain-containing protein)
- taf-2 (Transcription initiation factor TFIID subunit 2)
- saeg-1 (Suppressor of activated egl-4 protein 1)
- taf-7.1 (TAFII55 protein conserved region domain-containing protein)
- egl-44 (TEA domain-containing protein;Transcription enhancer factor-like protein egl-44)
- klu-1 (C2H2-type domain-containing protein)
- clk-1 (NADPH-dependent 3-demethoxyubiquinone 3-hydroxylase, mitochondrial)
- hmg-1.2 (High mobility group protein 1.2)
- cdk-12 (Cyclin-dependent kinase 12)
- rcor-1 (REST corepressor rcor-1)
- cdk-9 (putative cyclin-dependent kinase 9)
- nhr-85 (Nuclear hormone receptor family member nhr-85)
- dro-1 (Protein Dr1)
- nhr-25 (Nuclear hormone receptor family member nhr-25)
- unc-39 (Homeobox protein unc-39)
- lin-35 (Retinoblastoma-like protein homolog lin-35)
